Organism: Homo sapiens
Source: Enrichr library UK Biobank GWAS v1
Set type: genes mapped to variants associated with a trait
Resource: https://www.ukbiobank.ac.uk/tag/gwas/

Genes (106):
ABCA1, ADARB2, AKAP1, AKT3, ALX4, ANXA2, AR, ARL15, ARL17B, ATP11B, BRWD1, BSX, CCER1, CCNY, CENPE, CEP112, CIROZ, CRHR1, DCAF1, DOCK3, DYSF, EDA2R, EFHD1, EGR4, ETAA1,
EXOC2, FAAH2, FANCA, FARSB, FBLN7, FGF5, FOXO3, FTO, GCKR, GPR101, GRB10, HDAC9, HERC2, HMGB4, HOXC13, IGF1R, IGFBP3, IGSF1, IRS1, JADE2, KATNAL1, KCNJ2, KCNK2, LBH, LEPR,
LIN28B, LINC02914, MBL2, MC3R, MKLN1, MRPS11, MRTFB, MSN, MSRB3, NFATC4, NKX2-1, NLRC4, NR4A2, NRBF2, OFCC1, OLA1, OPHN1, PAGE3, PAX3, PDGFA, PJA1, PRDM11, PRDM13, PREP, PREX2,
PTEN, PTGR1, RBM19, RMI1, RRAGB, SATB2, SCP2D1-AS1, SIRAL2, SLC16A2, SLC24A4, SLC39A12, SLF2, SMARCAD1, SOX2, SOX6, SPIN4, SPPL3, TACR3, TBX15, TENM2, TMC1, TMEM38B, TRPS1, UBQLN2, USP49,
VGLL4, WNT10A, WNT3, XDH, ZBTB20, ZXDA

Gene set: Relative age of first facial hair 2375
